Transcription factor: EN1 (engrailed homeobox 1)
Species: Homo sapiens
Database: ChEA3 tissue library, skin
Content: genes co-expressed with the factor in samples of this tissue

Co-expressed genes (300):
ST8SIA2, DPYSL4, HOXC6, GBX2, CNTFR, POU3F2, HOXC8, ZIC1, APC2, POU3F4, TSPAN18, CTNND2, SOX1, PCDH19, EFCC1, HOXB2, EN2, PRTG, SOX21, ST6GALNAC5, SP9, CPNE4, KLHDC8A, DPYSL5, POU3F3,
ADAMTS7P1, NCAN, HOXB8, LRRC55, CRB2, SEMA5B, SOX3, HNRNPUP1, SCRT1, RP11-216N14.5, EPCIP, MN1, RFX4, MC4R, SMOC1, CELF3, HOXB5, HOXB3, DCAF12L2, CTXN1, BAALC, SDC2, BASP1P1, TSPAN11, COL5A3,
FYN, ELFN1, LRRC4B, GAP43, PCDH8, ITGA11, DCC, TGFBI, ILDR2, NEUROG2, ISLR, TMEM151B, MACROH2A2, LRRTM3, NES, CNPY1, MEX3B, FGFRL1, FIBIN, GSX1, KCNC1, PREX1, TAAR3P, SKI, TUBA1A,
TRAPPC13P1, IGFBPL1, TMEM200C, IGDCC3, PCDHGA3, PEG10, DCHS1, CACNG4, NKAIN4, OLFM2, GREB1L, SPSB4, DBX1, FZD1, IRX1, PTPRD, TGFB1, ITGB5, MARCKSL1, HS6ST1, LOX, EFS, HTRA1, UBE2SP1, NFIX,
LTBP2, PENK, WIZ, SORBS2, SPRY1, BTBD17, TENM3, TTYH1, PTPRZ1, LYPD1, RPRML, SSBP3, LPL, LY6H, SEPTIN5, ABTB2, SOX11, IRX5, DTX4, RP1-161N10.1, PCDH15, HOXB6, COL2A1, OR5AK4P, FOXP4,
NXPH1, TOX3, ADAMTSL1, RTL5, GSC, LRP3, TIMP2, PLCH1, TMEM121B, HSPB6, ARHGAP33, APLP1, PTPRN, APCDD1L, CKB, CTC-398G3.6, NOTCH3, ADAMTS7, NLGN2, SHD, BRSK2, UBTF, PTMS, PAX5, AUTS2,
SHISA3, KIF1B, RHBDL3, ANO8, DDAH2, LRIG1, LMO4, IL17B, ZIC4, NEFM, FIGNL2, VIM, ZNF423, FREM1, MLC1, MAP1LC3A, KCNK2, DLGAP4, SYNDIG1, CNTN6, EDIL3, STMN3, LL0XNC01-240C2.1, GDI1, MTTP,
TUBB2A, PTPRN2, PLBD2, ZMIZ1, RCN1, HNRNPA0, NRN1, TMEM119, KCNH8, MMD2, GALNT15, AC009336.19, ULK1, KLHL25, COL6A2, EMILIN1, SCARF2, CREB3L1, PCOLCE2, FXYD6, VSTM4, NEFL, TAFA5, RCN3, LDHAP3,
COL5A1, CTHRC1, UBTD2, CYP4F24P, ADAMTS10, RP11-364B14.3, RGMA, ZSCAN1, CCDC177, SMO, CCDC80, HOXB4, CRMP1, PNMA1, BGN, ZFTA, VANGL2, GLI3, SLC22A17, CACNG7, SNRPGP2, FAM180A, OR5AK2, METRNL, ADGRL2,
HMGN2P6, STS, KCNQ2, MAPK7, PRDM12, CNIH2, FAM171A2, CTD-2545G14.7, SEPTIN8, MDK, MAGED4B, NRP2, HMGN2P15, PTOV1, DACT1, SERPINH1, LRRC32, SIPA1L2, HOXB7, PABPN1, NTN1, NPR3, GREM2, NRGN, CYB5R3,
WSCD1, SORCS2, LGI2, PRELP, JCAD, HOXC5, KRT9, OSR1, SLIT3, CDO1, MXRA7, AQP5, DPT, RAB11FIP3, MSI1, COL6A1, ERGIC1, SSC5D, FAM168A, SGCG, PLPP3, IRF2BPL, RP4-740C4.5, COMP, MLLT1,
SNX18P13, ACAN, FOXS1, XG, HOXC4, FAM171A1, CRIP2, PCBP4, RP5-877J2.1, NDST1, IDH2, ZNF428, JAM2, GNAS, ZBTB12, TAGLN3, SLC8A3, HNRNPUL1, ITGBL1, KDM4B, ADGRA2, PHETA1, PRKACA, PAM, EFNA2
